Organism: Caenorhabditis elegans
Source: WormEnrichr library GO Cellular Component AutoRIF Predicted zscore
Set type: genes predicted for the term from their co-expression with genes already linked to it

Genes (200):
dnbp-1 ptp-1 gpcp-1 mapk-15 olrn-1 slo-1 K05F1.6 F10E7.9 lad-2 rbc-1 rgs-6 frm-8 nkb-1 lin-14 C34F6.10 gfrl-1 ZK287.1 kvs-3 prhg-1 ida-1 exc-7 T28D6.5 rbf-1 zfp-1 grk-2
twk-2 tub-2 max-1 cutl-26 rpm-1 B0198.3 egl-19 bug-1 daf-8 cmk-1 ephx-1 unc-14 tpa-1 rig-3 dyn-1 unc-70 ckr-2 sma-9 ptl-1 unc-13 mpz-1 dgk-1 cpna-5 pde-3 F25F8.1
nrx-1 qui-1 plc-1 unc-36 unc-26 klp-4 eat-6 twk-17 unc-16 daf-19 wdfy-3 nhl-2 syg-1 kcc-2 par-1 Y50D7A.8 zag-1 unc-80 F32B5.7 mfsd-6 clh-2 vab-1 cgef-1 dkf-2 dmsr-8
nca-2 shw-1 aex-3 shn-1 syd-1 rbc-2 seb-3 tol-1 egl-10 trk-1 mgl-2 marc-5 bam-2 hda-4 unc-41 lev-10 pld-1 unc-44 unc-32 unc-73 egl-2 cdka-1 Y43F8C.3 trp-2 dgk-3
C29H12.6 Y73F8A.5 frpr-19 zfh-2 jac-1 egl-4 egl-8 abts-3 chc-1 unc-9 rhgf-1 H11E01.3 pkc-1 toe-4 jip-1 R07E4.1 Y54G2A.26 nlr-1 dop-5 camt-1 lst-6 Y64G10A.7 mig-38 bris-1 sipa-1
gpa-7 glc-3 che-3 gpb-1 plx-1 unc-79 dep-1 kcnl-1 nep-21 gck-4 gbb-1 amt-3 daf-5 W03G11.4 hif-1 F28C1.3 H10E21.5 gogo-1 mig-39 rga-9 tba-5 vps-50 unc-53 jnk-1 tyra-3
ptp-3 T04C9.1 unc-104 apa-2 frm-3 unc-18 K09F5.6 ctbp-1 kcnl-3 unc-11 pag-3 dgk-5 nsf-1 lin-59 rimb-1 lin-2 lgc-39 unc-103 unc-33 gbb-2 C03H5.6 cdh-1 lgc-56 cfi-1 hlb-1
cha-1 pitp-1 arcp-1 ilcr-1 plx-2 fmil-1 unc-2 mca-3 C26D10.6 mgl-3 F28E10.1 T28D6.4 glb-25 tax-6 dip-2 magi-1 unc-10 exc-5 spc-1 pde-4 unc-116 madd-4 cest-19 unc-7 zoo-1

Gene set: Golgi membrane (GO:0000139)
